tar
Homo sapiens, Harmonizome dataset GeneRIF Biological Term Annotations

Set type: biological term
Association: gene-biological term associations from literature-supported statements describing functions of genes
Measurement: association by literature curation

Genes (26):
ESPL1 DICER1 RBM8A APP PTTG1 FUS GRN NELFE SNCA HMOX1 ATXN2 TARDBP SP1 G3BP1 CASP3 CCNT1 SMC3 ERCC2 SETX TMEM106B SOD1 TIA1 OPTN EXOSC10 XRN2
BACH1
